BORCS7
Homo sapiens, miEAA, miRTarBase mature

microRNAs (32):
hsa-miR-1193, hsa-miR-122-5p, hsa-miR-1285-5p, hsa-miR-1303, hsa-miR-1304-3p, hsa-miR-143-5p, hsa-miR-193b-5p, hsa-miR-197-3p, hsa-miR-216a-5p, hsa-miR-3135b, hsa-miR-3187-3p, hsa-miR-3652, hsa-miR-3664-5p, hsa-miR-370-5p, hsa-miR-3974, hsa-miR-411-5p, hsa-miR-4430, hsa-miR-4435, hsa-miR-4634, hsa-miR-4639-3p, hsa-miR-4701-5p, hsa-miR-4755-3p, hsa-miR-4761-5p, hsa-miR-483-5p, hsa-miR-504-3p,
hsa-miR-548s, hsa-miR-5693, hsa-miR-5698, hsa-miR-588, hsa-miR-6499-3p, hsa-miR-6794-3p, hsa-miR-6832-5p
